# PMC7926305 F4

Organism: Homo sapiens
Source: Enrichr library PFOCR Pathways 2023
Set type: genes read from a pathway figure of a published paper
Resource: https://pfocr.wikipathways.org/

Genes (19):
PXN, ATF1, VRK2, ATF1-PS, BRAF, CRK, ARAF, MPL, GRB2, DOCK1, ELK1, BAD, SRF, MOS, FYN, EIF4E, SRC, PLP2, NFATC1

Study: PMC7926305
